Organism: Aspergillus nidulans FGSC A4
Source: Gene Ontology annotations
Aspect: biological process
Evidence codes: IBA biological aspect of ancestor; IEA electronic annotation; IMP mutant phenotype

Genes annotated directly (1):
- bimC: involved in, IBA; IEA | acts upstream of or within, IMP PMID:2138511

GO term: initial mitotic spindle pole body separation
The release of duplicated mitotic spindle pole bodies (SPBs) that begins with the nucleation of microtubules from each SPB within the nucleus, leading to V-shaped spindle microtubules. Interpolar microtubules that elongate from each pole are interconnected, forming overlapping microtubules. Capturing and antiparallel sliding apart of microtubules promotes the initial separation of the SPB.
Identifier: GO:0000073
Parent terms: is a spindle pole body separation; is a mitotic cell cycle process; part of mitotic spindle formation (spindle phase one); part of mitotic spindle pole body organization
